Disease: Meier-Gorlin syndrome 8
Species: Xenopus tropicalis
Database: Alliance of Genome Resources disease annotations
Description: A Meier-Gorlin syndrome that has material basis in compound heterozygous mutation in the MCM5 gene on chromosome 22q12.
Identifier: DOID:0080255
Synonyms: MCM5-RELATED CONDITION; MGORS8
Parent terms: is a autosomal recessive disease; is a Meier-Gorlin syndrome
Evidence codes: IEA electronic annotation

Associated genes (1):
- mcm5 (minichromosome maintenance complex component 5): implicated via orthology, IEA based on MCM5 (Hsa)
